Phenotype: resistance to chemicals: decreased (ketoconazole)
Species: Candida albicans SC5314
Database: Candida Genome Database phenotype annotations
Parent terms: is a resistance to chemicals: decreased

Genes whose perturbation gives this phenotype (32):
- ARV1 (sterol homeostasis protein): null, heterozygous diploid, classical genetics, grows slowly in the presence of drug PMID:40801327; null, homozygous diploid, classical genetics, grows slowly in the presence of drug PMID:40801327
- RTG3 (Rtg3p): null, homozygous diploid, classical genetics PMID:24606409
- IRE1 (bifunctional endoribonuclease/protein kinase): reduction of function, heterozygous diploid, classical genetics PMID:33403715
- VMA11 (H(+)-transporting V0 sector ATPase subunit c'): null, homozygous diploid, classical genetics PMID:34160280
- CRZ1 (DNA-binding transcription factor): null, homozygous diploid, classical genetics PMID:34160280
- CAALFM_C208100WA (uncharacterized protein): overexpression, homozygous diploid, classical genetics PMID:23620174
- CAALFM_C111930WA (uncharacterized protein): null, homozygous diploid, classical genetics PMID:36262330
- IPT1 (inositolphosphotransferase): null, homozygous diploid, classical genetics PMID:16048959; null, homozygous diploid, classical genetics PMID:16246085
- CDR1 (ATP-binding cassette multidrug transporter): null, homozygous diploid, classical genetics PMID:34160280; reduction of function, heterozygous diploid, classical genetics, D327N, D327A, D1026N, D1026A, and D327N/D1026N mutations lead to severely impaired ATPase activity a PMID:17144665; null, homozygous diploid, classical genetics PMID:19223631; 1 more
- UPC2 (Upc2p): null, homozygous diploid, classical genetics; null, homozygous diploid, classical genetics PMID:15590814
- SDH8: overexpression, homozygous diploid, classical genetics PMID:39403939
- CNB1 (calcineurin regulatory subunit B): null, homozygous diploid, classical genetics PMID:34160280
- CAALFM_C109430WA (uncharacterized protein): null, homozygous diploid, classical genetics PMID:29791811
- PHM7 (Phm7p): null, homozygous diploid, classical genetics PMID:29866033
- PMT1 (dolichyl-phosphate-mannose-protein mannosyltransferase): null, homozygous diploid, classical genetics PMID:15659169
- FZO1 (mitofusin): null, homozygous diploid, classical genetics PMID:23979757
- TOP2 (DNA topoisomerase 2): overexpression, aneuploid, classical genetics PMID:20223895
- ERG2 (C-8 sterol isomerase): unspecified, unknown ploidy, classical genetics PMID:15105135
- GPC1: null, homozygous diploid, classical genetics PMID:38072057
- RTA2 (phospholipid-translocating ATPase): null, homozygous diploid, classical genetics, mutant does not display Ca2+ induced resistance to ketoconazole, and sensitivity is not affected by  PMID:19002381
- CMP1 (calcineurin catalytic subunit A): null, homozygous diploid, classical genetics PMID:34160280
- CDR2 (Cdr2p): null, homozygous diploid, classical genetics, slight decrease PMID:19223631
- EFG1 (KilA-N domain-containing central transcriptional regulator EFG1): null, homozygous diploid, classical genetics PMID:20491944
- ERG11 (sterol 14-demethylase): unspecified, unknown ploidy, classical genetics PMID:15105135
- CYB5 (Cyb5p): null, homozygous diploid, classical genetics PMID:15328107
- GPI19 (phosphatidylinositol N-acetylglucosaminyltransferase): repressible, heterozygous diploid, classical genetics, repressive conditions PMID:20576690
- ERG1 (squalene monooxygenase): repressible, heterozygous diploid, classical genetics PMID:16246085
- PTC4 (type 2C protein phosphatase): null, homozygous diploid, classical genetics PMID:20014041
- CWT1 (Cwt1p): null, homozygous diploid, classical genetics PMID:19908200
- PTC2 (type 2C protein phosphatase): null, homozygous diploid, classical genetics PMID:20641018
- PMT2 (dolichyl-phosphate-mannose-protein mannosyltransferase): null, heterozygous diploid, classical genetics PMID:15659169
- NSG2: null, homozygous diploid, classical genetics PMID:29515531
